# positive regulation of heart growth

Organism: Homo sapiens
Source: miEAA, miRPathDB GO Biological process mature

microRNAs (28):
- hsa-miR-101-3p
- hsa-miR-1255a
- hsa-miR-1255b-5p
- hsa-miR-128-3p
- hsa-miR-133b
- hsa-miR-140-5p
- hsa-miR-141-3p
- hsa-miR-144-3p
- hsa-miR-15a-5p
- hsa-miR-181a-5p
- hsa-miR-195-5p
- hsa-miR-196b-5p
- hsa-miR-199a-3p
- hsa-miR-199a-5p
- hsa-miR-200a-3p
- hsa-miR-200b-3p
- hsa-miR-200c-3p
- hsa-miR-214-3p
- hsa-miR-296-5p
- hsa-miR-363-3p
- hsa-miR-367-3p
- hsa-miR-424-5p
- hsa-miR-497-5p
- hsa-miR-499a-3p
- hsa-miR-5589-3p
- hsa-miR-582-5p
- hsa-miR-668-3p
- hsa-miR-6838-5p
